microRNA set: UUCGGUG
Species: Gallus gallus
Database: miEAA, miRBase Seed family mature

microRNAs (1):
- gga-miR-3538
